Organism: Candida tropicalis MYA-3404
Source: Gene Ontology annotations
Aspect: cellular component
Evidence codes: IEA electronic annotation

Genes annotated directly: part of, IEA (4):
- RTT101 (cullin)
- CDC53 (cullin)
- CTRG_01046 (cullin)
- CTRG_05682 (anaphase promoting complex subunit 2)

Further genes annotated to more specific terms (6):
- TIP120 (Tip120p)
- CDC23 (anaphase promoting complex subunit)
- APC1 (anaphase promoting complex subunit 1)
- CTRG_00743 (uncharacterized protein)
- CTRG_02816 (uncharacterized protein)
- CDC4

GO term: cullin-RING ubiquitin ligase complex
Any ubiquitin ligase complex in which the catalytic core consists of a member of the cullin family and a RING domain protein; the core is associated with one or more additional proteins that confer substrate specificity.
Identifier: GO:0031461
Synonyms: CRL complex; cullin complex
Parent terms: is a ubiquitin ligase complex
Child terms with annotated genes: anaphase-promoting complex (4); SCF ubiquitin ligase complex (2)
